# fc-gamma receptor signaling pathway involved in phagocytosis

Organism: Homo sapiens
Source: Harmonizome dataset GO Biological Process Annotations
Set type: biological process
Association: gene-biological process associations from curated gene annotations
Measurement: association by literature curation

An Fc-gamma receptor signaling pathway that contributes to the endocytic engulfment of external particulate material by phagocytes. (Gene Ontology, GO_0038096)

Genes (70):
- ABI1 (abl interactor 1)
- ABL1 (ABL proto-oncogene 1, non-receptor tyrosine kinase)
- ACTB (actin beta)
- ACTG1 (actin gamma 1)
- ACTR2 (actin related protein 2)
- ACTR3 (actin related protein 3)
- ARPC1A (actin related protein 2/3 complex subunit 1A)
- ARPC2 (actin related protein 2/3 complex subunit 2)
- ARPC3 (actin related protein 2/3 complex subunit 3)
- ARPC5 (actin related protein 2/3 complex subunit 5)
- BAIAP2 (BAR/IMD domain containing adaptor protein 2)
- BRK1 (BRICK1 subunit of SCAR/WAVE actin nucleating complex)
- CD247 (CD247 molecule)
- CD3G (CD3 gamma subunit of T-cell receptor complex)
- CDC42 (cell division cycle 42)
- CFL1 (cofilin 1)
- CRK (CRK proto-oncogene, adaptor protein)
- CYFIP2 (cytoplasmic FMR1 interacting protein 2)
- DOCK1 (dedicator of cytokinesis 1)
- ELMO1 (engulfment and cell motility 1)
- ELMO2 (engulfment and cell motility 2)
- FCGR1A (Fc gamma receptor Ia)
- FCGR2A (Fc gamma receptor IIa)
- FCGR3A (Fc gamma receptor IIIa)
- FGR (FGR proto-oncogene, Src family tyrosine kinase)
- FYN (FYN proto-oncogene, Src family tyrosine kinase)
- GRB2 (growth factor receptor bound protein 2)
- HCK (HCK proto-oncogene, Src family tyrosine kinase)
- HSP90AA1 (heat shock protein 90 alpha family class A member 1)
- HSP90AB1 (heat shock protein 90 alpha family class B member 1)
- ITPR1 (inositol 1,4,5-trisphosphate receptor type 1)
- ITPR2 (inositol 1,4,5-trisphosphate receptor type 2)
- ITPR3 (inositol 1,4,5-trisphosphate receptor type 3)
- LIMK1 (LIM domain kinase 1)
- LYN (LYN proto-oncogene, Src family tyrosine kinase)
- MAPK1 (mitogen-activated protein kinase 1)
- MAPK3 (mitogen-activated protein kinase 3)
- MYH2 (myosin heavy chain 2)
- MYO10 (myosin X)
- MYO1C (myosin IC)
- MYO1G (myosin IG)
- NCK1 (NCK adaptor protein 1)
- NCKAP1 (NCK associated protein 1)
- NCKIPSD (NCK interacting protein with SH3 domain)
- PAK1 (p21 (RAC1) activated kinase 1)
- PIK3CA (phosphatidylinositol-4,5-bisphosphate 3-kinase catalytic subunit alpha)
- PIK3CB (phosphatidylinositol-4,5-bisphosphate 3-kinase catalytic subunit beta)
- PIK3R1 (phosphoinositide-3-kinase regulatory subunit 1)
- PIK3R2 (phosphoinositide-3-kinase regulatory subunit 2)
- PLA2G6 (phospholipase A2 group VI)
- PLCG1 (phospholipase C gamma 1)
- PLCG2 (phospholipase C gamma 2)
- PLD2 (phospholipase D2)
- PLPP4 (phospholipid phosphatase 4)
- PRKCD (protein kinase C delta)
- PRKCE (protein kinase C epsilon)
- PTK2 (protein tyrosine kinase 2)
- RAC1 (Rac family small GTPase 1)
- SRC (SRC proto-oncogene, non-receptor tyrosine kinase)
- SYK (spleen associated tyrosine kinase)
- VAV1 (vav guanine nucleotide exchange factor 1)
- VAV2 (vav guanine nucleotide exchange factor 2)
- VAV3 (vav guanine nucleotide exchange factor 3)
- WAS (WASP actin nucleation promoting factor)
- WASF2 (WASP family member 2)
- WASL (WASP like actin nucleation promoting factor)
- WIPF1 (WAS/WASL interacting protein family member 1)
- WIPF2 (WAS/WASL interacting protein family member 2)
- WIPF3 (WAS/WASL interacting protein family member 3)
- YES1 (YES proto-oncogene 1, Src family tyrosine kinase)

Link: http://amigo.geneontology.org/amigo/term/GO:0038096
